Organism: Homo sapiens
Source: Harmonizome dataset GO Biological Process Annotations 2015
Set type: biological process

Genes (561):
AATF, ABL1, ABR, ACER2, ACVR1C, ADAM8, ADAMTSL4, ADCY10, ADIPOQ, ADM, ADRB1, AGRN, AGT, AGTR2, AIFM1, AIFM2, AKAP13, AKR1C3, AKT1, ALDH1A2, ALDH1A3, ALOX12, ANKRD1, ANO6, ANP32B,
ANXA1, APAF1, APBB1, APBB2, APC, APH1A, APH1B, APPL1, ARHGAP4, ARHGEF11, ARHGEF12, ARHGEF16, ARHGEF17, ARHGEF18, ARHGEF2, ARHGEF3, ARHGEF6, ARHGEF7, ARHGEF9, ARL6IP5, ASCL1, ATF4, ATG7, ATM, ATP5IF1,
AXIN2, B4GALT1, BAD, BAK1, BARD1, BAX, BCAP31, BCL10, BCL2, BCL2L1, BCL2L10, BCL2L11, BCL2L13, BCL6, BCLAF1, BEX3, BID, BIK, BIN1, BMF, BMP2, BMP4, BMP7, BMPR1B, BNIP3,
BNIP3L, BOK, BRMS1, BTG1, BUB1, C1QBP, CAMK1D, CAMK2A, CAMK2B, CAPN10, CARD8, CASP1, CASP10, CASP14, CASP2, CASP3, CASP7, CASP8, CASP8AP2, CASP9, CAV1, CCAR2, CCK, CCL3, CCL5,
CCN1, CCN2, CD248, CD40, CD40LG, CDC34, CDC42, CDK4, CDK5, CDK5R1, CDKN1A, CDKN1B, CDKN2A, CFLAR, CIDEB, CLIP3, CLU, CNR1, COA8, COL18A1, COL4A3, CRADD, CRH, CSRNP3, CTLA4,
CTNNA1, CTNNB1, CTNNBL1, CTSC, CTSH, CXCR2, CYCS, CYLD, CYP1B1, CYSLTR2, DAB2IP, DAP, DAPK1, DAPK3, DAXX, DCC, DCUN1D3, DDIT3, DDIT4, DDX19A, DDX20, DDX3X, DEDD2, DFFA, DHODH,
DIABLO, DLC1, DNAJA1, DNM1L, DNM2, DUSP1, DUSP6, DYNLL1, DYNLL2, E2F1, ECT2, EEF1A2, EEF1E1, EGLN3, EGR1, EI24, EIF2AK3, ELK1, ENDOG, EPHA7, ERCC3, F2R, F3, FADD, FAF1,
FAM162A, FAP, FAS, FASLG, FBH1, FBXW7, FGD1, FGD2, FGD3, FGD4, FGFR3, FIS1, FLCN, FNDC1, FNIP1, FOSL1, FOXL2, FOXO1, FOXO3, FRZB, G0S2, GADD45A, GADD45B, GADD45G, GAL,
GPER1, GPLD1, GRIK2, GRIK5, GRIN1, GRIN2A, GSDME, GSK3A, GSK3B, GSN, GZMA, GZMB, HBB, HCAR2, HDAC6, HEBP2, HIP1, HMGA2, HMGB1, HMGCR, HOXA13, HOXA5, HP, HRG, HRK,
HSPD1, HSPE1, HTRA2, HYAL2, ID3, IDO1, IFI27, IFIT2, IFNB1, IFNG, IFT57, IGF2R, IGFBP3, IL10, IL12A, IL12B, IL19, IL20RA, IL24, IL6, INCA1, ING2, ING3, ING4, ING5,
INHBA, INHBB, IP6K2, IRF5, ITGA1, ITGA6, ITGB1, ITGB3BP, ITM2C, ITSN1, JAK2, JAK3, JMY, JUN, KALRN, KATNB1, KCNMA1, KLF11, KNG1, LCK, LGALS16, LILRB1, LPAR1, LRP6, LRRK2,
LTA, LTBR, LTK, LYN, MAGED1, MAL, MAP2K4, MAP2K6, MAP2K7, MAP3K10, MAP3K11, MAP3K20, MAP3K5, MAP3K9, MAPK8, MAPK9, MARK4, MCF2, MCF2L, MCL1, MEF2C, MELK, MEN1, MFF, MLLT11,
MMP3, MMP9, MNDA, MOAP1, MSX1, MSX2, MT3, MTCH1, MUL1, MUSK, MYBBP1A, MYC, MYCN, NACC2, NCF2, NCK1, NCOA1, NCSTN, NDUFA13, NET1, NEURL1, NEUROD1, NF1, NFATC4, NFKBID,
NGEF, NGF, NGFR, NHERF1, NKX3-1, NLRC4, NLRP1, NLRP12, NLRP2, NLRP3, NMT1, NOD1, NODAL, NOTCH1, NOTCH2, NOX1, NOX4, NQO1, NR3C1, NR4A3, NSMAF, NTRK1, NUPR1, OBSCN, OSGIN1,
OSM, P2RX1, P2RX7, PAK2, PAK3, PAWR, PCSK9, PDCD1, PDCD2, PDCD5, PDCD6, PDCD7, PDIA3, PDX1, PEA15, PHLDA1, PHLDA3, PIAS4, PICALM, PIDD1, PINK1, PLA2G6, PLAGL2, PLAUR, PLEKHF1,
PLEKHG2, PLEKHG5, PMAIP1, PML, PNMA1, PNMA2, PNMA3, PNMA5, POU4F1, PPARG, PPID, PPIF, PPM1F, PPP1CA, PPP2R1A, PPP2R1B, PPP3CC, PPP3R1, PRELID1, PRKCD, PRKCI, PRKDC, PRKN, PRKRA, PRMT2,
PSEN1, PSEN2, PSENEN, PTEN, PTGIS, PTGS2, PTPA, PTRH2, PXT1, PYCARD, RAC1, RACK1, RAD9A, RAPGEF2, RAPSN, RARB, RARG, RASGRF2, RASSF6, RBCK1, RBM5, REST, RET, RGCC, RHOB,
RIPK1, RIPK2, RIPK3, RNPS1, ROBO1, RPS27A, RPS27L, RPS3, RPS6, RPS6KA2, RRAGA, RUNX3, S100A8, S100A9, S100B, SAP18, SAP30BP, SAV1, SCIN, SCRIB, SENP1, SEPTIN4, SERINC3, SFN, SFPQ,
SFRP1, SFRP2, SFRP4, SHQ1, SIAH1, SIGLEC1, SIRT1, SIRT2, SKIL, SLIT2, SMAD3, SMPD1, SNCA, SOD1, SOS1, SOS2, SOX4, SOX7, SPDEF, SPOP, SQSTM1, SRC, SRPK2, SRPX, STEAP3,
STK17A, STK17B, STK3, STK4, SUDS3, SYCE3, TCF7L2, TFAP2A, TFAP2B, TFAP4, TFDP1, TFPT, TGFB1, TGFB2, TGFB3, TGFBR1, TGM2, THBS1, TIAM1, TIAM2, TIGAR, TLE5, TLR3, TNF, TNFRSF10A,
TNFRSF10B, TNFRSF12A, TNFRSF1A, TNFRSF8, TNFSF10, TNFSF15, TOP2A, TP53, TP53INP1, TP63, TP73, TPD52L1, TRADD, TRAF2, TRAF6, TRAF7, TRIM13, TRIM35, TRIM39, TRIO, TRPS1, TSC22D1, TSPO, TXNIP, UACA,
UBA52, UBB, UBC, UBD, UBE2M, UCP2, UNC5A, UNC5B, UNC5C, UTP11, VAV1, VAV2, VAV3, VCP, VDR, WNT10B, WNT11, WNT3A, WNT5A, WWOX, XDH, YWHAB, YWHAE, YWHAG, YWHAH,
YWHAQ, YWHAZ, ZBTB16, ZC3H8, ZMAT3, ZNF205, ZNF268, ZNF346, ZNF622, ZNF746, ZSWIM2

Set: positive regulation of cell death
Any process that increases the rate or frequency of cell death. Cell death is the specific activation or halting of processes within a cell so that its vital functions markedly cease, rather than simply deteriorating gradually over time, which culminates in cell death. (Gene Ontology, GO_0010942)
Link: http://amigo.geneontology.org/amigo/term/GO:0010942
